# VZ in dorsomedial frontal cortex

Organism: Homo sapiens
Source: Harmonizome dataset Allen Brain Atlas Prenatal Human Brain Tissue Gene Expression Profiles
Set type: tissue
Association: gene-tissue associations by differential expression of gene across tissues
Measurement: gene expression by microarray

High expression (1642):
HSPA6, SLC22A25, BTBD19, ALKBH1, CT47A3, ZNF227, MAGEA8, ADCY7, OR4C16, LOC440180, CD99P1, PON1, SF3A3, LOC100129831, TRIM9, KMT5C, LRRC37A6P, TBXT, OR1I1, NUP210L, NRG1, HMGN1, NSL1, HSPG2, GDF5,
RPRD2, WNT9B, LRRC3C, PEX7, VN1R5, EDARADD, COL11A2, SLC25A24, ZNF221, IRF8, EAPP, CROCC, METTL15, PTPRCAP, TMEM72, AGER, ZC3H12C, RASA4CP, HNRNPCL1, FABP5P3, FNBP4, CDCA5, MSRB2, LINC02145, ZDHHC15,
PABIR2, CCDC59, CEL, SLAMF9, THUMPD2, SLC16A11, ESR2, BGN, SCRN1, GPR32, MMS22L, ACSM6, MED28, H3Y1, FLJ37035, USP27X-DT, MRPS14, EXOSC7, MAGEB16, NLRP11, KRTAP15-1, KIAA1755, RBM17, CDIN1, APEX2,
HDHD5-AS1, GPANK1, PKN2, LINC00661, RBMXL3, ZNF83, FABP12, TCN1, CRNN, TMEM14EP, XRCC6P5, BEST2, PHF3, RXFP4, CCDC127, ITGB8, LEMD1, TCEAL9, OR52A1, PRKAA1, LRRCC1, CWF19L2, ALKBH2, ADAM6, FAXDC2,
BPNT1, LINC02913, GPRC5D, CHCHD2, H4C2, CYP2B7P, HUS1, SMR3B, SPHK1, WFDC10A, SYNGAP1, NYNRIN, KLHL21, YIPF2, VESTAR, MOS, FABP5, ZNF225, RHO, IFNL1, CTSE, H4C4, ZNF404, ARTN, RAB42,
TLR10, FFAR3, CCHCR1, H3C10, C20orf181, KRTAP20-1, OR2AG1, DYNLL2, C1QTNF8, TERT, TIMM21, SPINK4, DAPK2, SNX5, TSSK1B, MAPK8IP3, CCDC15, ADM5, CMC1, CDON, PUS10, TRMT112P6, ANGPTL1, TMPRSS9, IL18BP,
QSER1, H4C1, CELA1, LDHC, H1-0, MPLKIP, FAM13A, MAPKAPK3, PPCDC, HOXB6, CIAO2A, FRG1BP, OR2C1, ZNF560, B3GNT8, PDILT, KRTAP25-1, ZBP1, LTA4H, MIR663AHG, IL11RA, PTHLH, OSGIN1, SOX21, PKD1P1,
ARNT, PCOTH, H2AC6, TRIM5, IKBKB, CALML6, THOP1, AQP5, LRRC10B, NFYC-AS1, MAS1L, CNTLN, HGF, MFAP1, SPACA6, MIX23, TRAF2, SCN4A, GEN1, COA5, TEX30, ZNF274, IL33, SPEN-AS1, TCP11L1,
KRT14, PCDHGA5, S1PR3, C6orf15, DNAJC9, PLA2G2A, CTH, SRSF10, H4C7, ZNF563, DCANP1, CHCHD3, EVA1A, JUND, FNTA, LOC650157, ABCB11, OR5K1, MPPED2, MITD1, EGFR, ACAD10, ZNF788P, GTF2H3, KRABD5,
NMRK2, ESD, DNAJB1, SOAT1, THRAP3, ARID5A, FGFBP3, POFUT1, POLR2H, ZNF732, GPR171, C1orf226, TYW3, BMP10, TAB2, ADGRG6, COA1, CRYAA, C12orf60, CCNL1, RNASEH2A, CIRSR, SLAMF6, RAD51B, MRPL11,
CPA3, RPS27L, SCML2, OR12D3, ZNF287, SPATA19, NCK1, HERPUD2, LCE2A, DCT, TPT1P13, BMP7, SMIM3, LINC00261, SAXO6, NSUN5, INTU, VWCE, TRIM60, C2CD3, EXOSC9, CD72, SPI1, NCAPH2, OMP,
NUDT13, CKS1BP6, GNPDA2, FSCB, TAS2R5, SIX5, ANK2, JUN, GCFC2, CCDC174, MRPL33, GPR15, MYADML, RPL22L1, INSL4, RPL32P3, TRGV5, AHSA2P, TMEM132B, NEK3, RRP8, SPEM1, CSTB, HERC6, MS4A3,
IGF2-AS, DDX60L, FIGNL2, ERI2, SLC22A20P, EMG1, RAD51C, RIT1, KRTAP11-1, SUMO4, IFNLR1, SMIM12, TGDS, WDR77, CAT, BEND3P3, BBIP1, GAPDHS, LOC100129138, TTC31, HEMK2, CINP, ZNF519, SRY, TTYH2,
LOC643387, RLIMP3, TFAMP1, LOC642929, ZNF296, RSRC2, ANAPC10, SPANXA2-OT1, BTG3, PHC3, ZNF442, CA3, MUC20, TCIM, PNPLA2, SHLD1, GUCY1B2, VAV2, ZCCHC9, MKRN3, ZNF614, HMGB1P16, ZNF232, TAS2R14, LOC643201,
MALAT1, ZNF550, AS3MT, ELF1, ZMAT1, RCOR3, H2AC8, FKBP10, PHF13, BTN2A2, MYO1C, TPRX1, RHOD, TRMT2A, H1-8, LOC645752, GADD45A, ZNF143, OR4M1, SPEM2, TBC1D27P, GRAP, DIP2B, NSMCE4A, PDCL3P4,
LINC02901, GNB3, COL4A6, MAST4, FGFR4, DLEU1, INHBB, FXYD3, MED7, ZNF480, FAM117A, HKDC1, PEX13, H3C4, PPIH, ZFY, RNF213, TKTL1, NFE2L2, CBLL2, WBP4, DCLK2, LAMA1, EPB41L4A-AS2, KRTAP20-2,
SYCE2, GLYAT, KBTBD13, ATF7, CDK6, TIMM8A, TEAD3, ZNF625, LOC389895, MDFI, SCARNA17, SULT1C3, PTCD3, GPX3, ASB3, WDR53, EPHA5-AS1, KRTAP19-5, CELA2A, PCDHGB7, SNORA70, KRT3, COX14, LINC00977, EEF1AKMT1,
IGFN1, SNHG1, HINT2, ARAP3, H4C14, RTTN, TBC1D15, ADGRE2, ZNF420, SRSF7, LZTS2, APOBEC2, UNC5CL, H2BC12, SELENOP, C7orf33, CCDC167, H4C13, TRAPPC2B, GPCPD1, SEPHS1P4, ISCA2, MTBP, DDB1, AJUBA,
N4BP2L1, MRPS34, NUP54, FOLH1B, BAHD1, LYPD2, OR5B21, APPL2, BCCIP, SETD5, LOC284825, H2AC19, GSTM5, STK17B, ELP5, MRPL51, CARHSP1, RFC1, LRIG2, SOX3, OR7E5P, TSPO2, TRAPPC9, TMEM253, EXTL2,
COL27A1, CDKN2AIP, USP41P, SH3YL1, H1-5, CPT1A, OR13C8, FUOM, H1-3, PDSS2, SRRM2, LOC441455, MORC4, SLC25A44, H3C11, TPRN, MIR9-1HG, H2AC17, TRMT10A, NKX6-3, TMEM68, LOC727983, LOC100289290, ZNF674, DDX18,
LOC727820, OR51G1, SLCO1C1, CASKIN2, VEGFA, EMC6, PTGIR, SHROOM3, DTWD1, COMMD10, KRTAP4-4, TRPA1, PLVAP, CRADD, ZSCAN29, EIF1AY, RLBP1, HLA-K, H2BC14, TMSB4XP8, AQP7, PBOV1, SPIN4, GINS1, GCA,
TMEM278, H3C3, MRPL58, CREB5, TMEM258, MASTL, MYH6, ENO1, KRTAP5-11, FAAH2, CKS1B, ZKSCAN5, GOLIM4, TIMM10B, SNRPC, LOX, GUCY2GP, TRIM4, MYO6, H4C5, FLNB, C1orf87, SCYL3, MOXD1, MRPL52,
MRPL57, POTEA, TMEM14C, KRTAP10-5, GPR180, MED11, DEFB135, RPF2, SERPINE1, PIR, PTN, TMIGD2, TMPRSS5, DNAH3, MRPL17, SLC16A1, RBM43, TREX1, SLC2A12, SPATA22, PDCD6, RAD18, LCE2D, OR13J1, THTPA,
C1RL, NOTCH4, XKRY, KBTBD12, S100A2, PHLDB3, F3, OSTCP2, LOC100131582, CSH2, PRLH, LOC79999, ACP1, ZNF367, LOC388248, LINC00687, TTTY13, LOC389831, OTOF, C20orf96, DMRTA1, SERPINE3, ZNF114, CENATAC, FHOD3,
HEATR6, SORD, H3C13, SLC6A19, CUTC, H2AC16, FOXD1, PRKD3, CASQ1, TEDAR, LOC124685, H3C2, NLGN4Y, METTL27, PDGFD, PLCD1, SKA2, H2AC7, DTL, NAPEPLD, FAS, KRTAP17-1, PRDM5, ZNF718, MGC70870,
CKLF, OR52E2, SDHAF3, ICE2, DERL2, ZIK1, RASA1, AQP6, POC1B, H2BC4, RNASEH2C, BBS2, HK3, RARRES2, KCNK7, MGARP, IRAK1BP1, CTPS2, AGAP11, SLAMF1, ACSS3, C17orf107, EEF1DP3, ACOT6, DEFB103B,
MYL9, SWI5, KRTAP6-1, SMIM20, CAPG, ZSWIM9, ARL1, SELENBP1, CXCR1, LOC100131943, PITX1, ID4, KIF24, RPP25L, STOX1, GLT8D2, FGF14-AS2, ZNF44, NUDT9P1, VPREB1, RBM39, TMEM14B, SCARA3, CDK5RAP2, TCAF2,
ANKRD22, ZNF568, PEBP4, ANXA2P3, OR2A2, SORBS1, RFWD3, H2AC11, SYT11, KPRP, DEPDC4, PNN, SYPL1, MACROH2A1, RLN1, HSD17B14, MEGF10, FBXL7, OSTCP1, CEP152, ACVR1, AMY1B, PACSIN3, DUBR, UQCC4,
DRD3, PTBP1, GMCL2, TRAF3IP2-AS1, HSCB, GTF2H2B, CRTC2, LRRC3B, HERC5, ACP3, PPY, TIGD6, SAT1, CENPC, FOLH1, H3C7, TIPIN, RPA2, PLIN2, ST8SIA4, EBF2, CCDC141, PHF10, SRCAP, SPOCD1,
HLA-G, CCIN, MIR99AHG, HEPH, BMPR1A, CEP89, SAR1A, LLGL1, KTN1, CGAS, CALCOCO2, HMGN2, CDCA7, DUT, LOC643085, ITGB6, DDX59, GALNT16, NPCDR1, HOXD13, CRACR2B, CLMB, ZNF319, MYORG, VSX1,
LIPT2, PRELID2, AGO3, PCMTD1, CALR, JAM3, C1orf94, NELFA, TP53BP2, VSIG10, PLD2, DIS3L2, PGM2, ZNF444, EXT1, TMEM39A, SRSF6, GSTM2P1, ZNF677, GADD45G, IMMP2L, MTMR8, ERF, SNRPD3, PLCE1,
CNTFR, AK2, PNRC2, ZNF132, EEF1AKMT3, TYMSOS, LRP4, RAB32, ATP6V1G1, RGS1, LOC728533, KIAA1958, ZNF107, STON1, ZNF22, TEX101, FLJ20518, LTBP1, ZNF577, TFCP2, SLC10A7, NUDCD2, IFNA1, OR52R1, CBX8,
HMGN2P15, FLJ12825, MERTK, MCM2, ITGB3BP, LCE2C, ATF6, FZD8, WASH7P, ELP4, BMP2K, OR7A17, SNRNP200, SPACA5, GIGYF1, PLEKHN1, CSN1S2AP, RILPL2, KY, NEK8, CATSPER3, PKP1, UPK3A, HELQ, PPFIA1,
ZNF816, LOC441601, IGHG2, ILRUN, RGPD8, BEND7, BAG4, APOA1, POLR1H, DAD1, ESRP1, OR2H2, NCR1, LGALS3, NLRP1, TEX26, PHIP, LUC7L3, ZNF701, SLC39A5, COL11A1, USH1C, IL2RB, OMA1, PLEKHA7,
SMCR8, UQCC3, TFAP2C, TUT1, DOCK7, SREK1, DDX11L2, TRIM45, EGLN3, FSTL1, ROM1, H2AC21, DHODH, LPIN3, COL4A5, EXOSC8, PHYKPL, MARF1, FMR1, CCR3, FAM182A, BOC, TIAL1, MRC2, LRRC1,
LOC100289060, PRDM13, TREML2, PAXIP1, GULP1, BET1, OSTC, ARL6IP6, BBS4, DAG1, ZNF334, NT5C, KIF27, CCDC14, MYL2, CHAF1B, EFCAB3, MTMR11, PABIR3, PHLPP1, CEP76, C8orf88, XRCC5, BTC, LIMD1,
PIP5K1P1, LOC100288560, DDX60, C4BPA, EZH1, RCL1, GGCT, ZNF460, CDC14B, LIMA1, HLA-H, SDHD, PAWR, PFKFB3, RRM1, TOPORS, LRRC75B, MCM6, CTSK, ITGA2, DPY30, GC, WDHD1, ANKRD18DP, ZNF486,
TFAM, HAUS3, DNAJC1, RNF135, RNF222, PALLD, DUS4L, LMF2, AK3, ZC3HC1, ZNF432, FOXN3-AS1, DUSP16, OR5B17, NCAPD3, IFT43, PRSS8, TOB2, MRPS5, FMO4, HLA-F, AXDND1, TSPAN6, CASP6, BBX,
APOA5, SAMD9, TTLL12, KRABD1, DNAJC15, TMED1, H2AZ2, EHF, SERPINA10, RGCC, UGT1A9, XRN1, WDR12, SLC37A3, SULT1C4, CALML4, MIR9-3HG, SAV1, TCL1A, RPS6KB1, F2R, CCL15, E2F4, H1-2, PIGA,
ECI2, NHERF1, ANXA5, LRIG3, TMA16, MMACHC, WDR19, TTC14, DPH6, WNT3A, SPR, H2AC13, E2F2, CHCHD2P6, E2F5, NNMT, TMEM216, NUP133, TTTY22, IQGAP1, TRMT11, UBQLNL, FAM133B, MAP3K20, CRNKL1,
PEA15, HLA-J, FANCD2, PYCR2, COPB2, TMEM35B, FIGLA, RBL1, MAP2, ZNF691, LOC649330, MSI1, ZNF80, MCM5, C19orf48P, RIOK2, MINDY1, CD7, LOC100506282, ASH2L, GABPB1, HOXC5, BARX1, NOTUM, ZNF395,
RFC5, CBR4, CREB3L4, WNT9A, MTARC2, PALS1, CRB2, CALD1, CABCOCO1, EFNA4, MEDAG, C21orf58, ADAM15, CLLU1-AS1, OR5D14, MIS18BP1, PEX2, LENG8, HNF1B, TRMT5, CCDC138, ZNF646, CCDC50, H1-4, OSER1,
MGME1, CA14, COA6, GCNA, ANKRD10, H2AB1, EDA, CNMD, ATPAF2, CEP44, SLC2A4, CTF1, PREX2, NUDT17, C4BPB, H2BC8, SF1, NGDN, SP8, SPICE1, CELSR1, ANKFN1, THADA, DHX40, INTS14,
IGDCC4, CDC73, DPM1, MMUT, MIR9-2HG, ZSCAN10, TANK, MSH6, SLC22A10, ITPRID2, PDCD4, NBPF22P, SPRR4, AGBL1, MIR924HG, LOC100268168, FUNDC1, ABCB4, ZNF833P, NUDT5, ANG, ZNF431, LINC01002, TM2D1, SFRP1,
RBIS, CLPS, RPL13AP3, DHRS4, DDB2, CCDC61, FCRL2, LARP7, FRG2C, CDCA4, ADGRG1, GNG12, PLA2G6, PTK7, MSRB3, USP38, LPAR6, HCAR2, LINC01144, BMF, NPLOC4, FBXL14, TMEM223, MYD88, VCAM1,
NDUFA7, ATP11C, FTCDNL1, ABHD3, TRAPPC6A, APOC4, ABCB7, LAMTOR5, ATAD3C, LSM6, OR4K2, HMGN3, FGGY, MAFF, ACTN1, GAS2, XYLT2, ST20, MMP19, PPIF, CCL21, GOLPH3L, TRAIP, SHBG, SEPTIN11,
SFTPA1, CYP2B6, CDHR1, LRRC57, ZBTB22, SP7, CHST9, IL21, CNN3, HIBCH, LCN6, RBM41, APTX, WARS2, NFATC4, RNASE4, HLA-A, KIRREL2, GNGT1, ASAP3, H3C12, LOC732272, SYT2, KCNQ1DN, FOXD4,
PTH2R, SPMIP2, CENPN, LEPROT, FBXO32, CREBZF, TMEM217, TWSG1, OR5M9, GPC4, LAMA3, PLA2G3, SMN2, PARP4, H3-4, MND1, NHERF2, LOC646626, MLLT10, STAT1, COL6A5, FIMP1, FBXO43, ALDH6A1, CYP26C1,
DDX27, METTL4, IQGAP2, LOC400943, SLC2A10, NEK4, PGAP2, GANC, ADGRF5P2, UHRF2, ZNF101, LOC441722, NEBL, DLEU2, ZCWPW2, PSAT1, UBTFL1, ZNF438, KCNAB3, NUP37, METTL22, PATL1, H2BC5, HAAO, SPAG16,
C9, AEBP1, FAM114A1, METTL1, CCDC40, TRMT44, MRPL53, UBE2G2, AIF1L, NOTCH1, POFUT3, CDH16, TRIM31, KNL1, GPR137B, SINHCAF, PRKCQ-AS1, OTUD7A, CARINH, GPALPP1, LOC440181, FOLR3, HSPA4L, KIF18B, TOR1AIP2,
SRBD1, STON1-GTF2A1L, KCNJ10, PHF5A, CCN1, NXPE2, CXXC5, RCC1L, KRT16, RALGAPA2, MTTP, KATNA1, PGM1, WNK4, LAT, ZRANB1, CD164, POLA1, CKAP2, EMP2, GLI3, CRIPT, CDO1, APOL4, ZNF195,
DEPDC1, CCDC88B, GLIS3-AS1, H1-1, FLJ34521, AASDH, FAM120AOS, APBB2, ACOT11, GGT1, B4GALT4, HES1, NUP62CL, OR6V1, THYN1, RDM1, MRPS17, CAST, TAF12, SNX20, NIFK, FLT3LG, POLD3, H4C9, PRSS53,
CUL4A, DSC3, GALK2, KLHDC7A, AKR1C6P, BRD3OS, CENPK, ZNF257, ADAM33, GPR82, CHST4, ARHGEF6, ZNF570, ZWINT, ATP6V0E1, HFM1, SIPA1L2, ERBIN, CLDN22, BRIX1, LINC00847, DPM3, PPP4R1L, H2AC12, MPDZ,
DLGAP1-AS2, IFNA4, LINC00896, HEATR5A, RPL39L, HBP1, CASP7, OGFR, RSRP1, KCTD3, FAM182B, RAD51, H3C6, ADAM9, TPI1, MYBPC3, CDK7, NEDD4L, NEMP2, CDC26, CHD9, TULP2, NSUN7, RALBP1, RIBC2,
SOX1, PRPSAP1, ABHD15, PLS1, H2BC10, ERLIN1, TMT1A, ATL3, ZNF383, RASGRP1, ZSCAN20, SFN, SERF1B, UBE2E1, LOC440173, ARHGEF40, XRRA1, CYP2U1, CWC27, P2RX4, PYROXD2, DARS1, ATG4C, OR7G3, PYGL,
LUZP4, H2BC15, WFDC12, CAND1, H2BC18, NKAPP1, LIPG, H2BC17, SPATA24, BTN2A1, AANAT, COX4I2, SLC24A2, PSRC1, GNG5, TNFSF8, H2AC1, MCM4, NUAK2, P3H2, SZRD1, LSM1, BDH2, MKLN1, PPP2R5C,
FMO1, DOCK11, MUC4, HNRNPC, LOC644083, ALMS1, APBA3, CYBRD1, PRKCQ, CCL28, STARD9, PNISR, NMNAT3, INHA, SAPCD1, ETNK1, WFS1, TRPV3, H2BC9, LINC00654, TMEM60, HADHA, COL9A1, FAM47C, LRRIQ4,
ZNF710, MAGT1, C15orf40, HIF3A, MED18, H3C15, GGT2P, FAM25C, THAP9, IPPK, ABCC6, NOTCH3, DMXL1, HNRNPU, CHRDL2, GAB1, DUSP10, LOC439933, FANCI, TRPM5, KRTAP8-1, LDLRAD3, RAB5B, BRIP1, EVC,
TNFRSF12A, FOXI1, GGCX, AMY2A, ANAPC16, RRS1, SPINT3, ZNF266, ISCU, LIMS2, TMX3, NDUFS1, SF3B5, OR10A6, MKI67, FDX1, H4C6, TTC39B, CTSG, SMC2, LOC100289143, ZNF321P, KIAA1143, SFT2D1, CENPQ,
S1PR1, MYOD1, PPIE, RPAP2, UBXN2A, MT1X, GMNN, NUDT7, HHIPL1, PLOD2, GLIDR, ATF1, GEMIN6, KRT10-AS1, MAPK1IP1L, ANKHD1-EIF4EBP3, GP9, LRTM3, TNRC18, ERMARD, GPHA2, DEFB115, NEK7, H2BC11, OR2J2,
EEPD1, SPHK2, GPX5, PCBD2, CTRB1, CEP192, APH1B, SNORD22, TMEM237, TEX35, EVA1C, TAAR2, LONP2, WDR5B, TMEM87B, EEF1A1P32, GINS2, SALL3, LOC392352, KRTAP5-3, ADAMTS6, PPIAL4A, MDK, STAM2, ALG13,
DIP2A, THOC2, CNPY1, LINC02877, GFRAL, CASP3, CTNND1, NEUROD4, MFAP2, LOC100288788, CACNG4, HOXD9, RAX2, PLA2G15, ANXA6, PBXIP1, VN1R64P, PPWD1, PRSS35, PSMC3IP, EXO1, TMEM220, CTNNAL1, POLR2M, RPF1,
ZHX3, PCGF5, TNFSF18, UFL1, YAP1, OR1G1, UBOX5, OR10G3, SMARCA5, EZR, CYP4V2, MID1IP1, LOC100240735, CYP2F1, TMEM107, MT1B, PPP1R35, SERPINB6, LRRC37B, MCUB, GPC6, ASPN, CRCT1, CYP2D7, IKBIP,
RIDA, HMGB4, H2AC15, PRPF38B, TTC23, SKP2, HAT1, PLAG1, TPT1P8, PABPC1L, ITGA6, SELENOH, TXK, MYSM1, LCE1A, NACC2, HASPIN, H2AC20, HOXC4, COMT, SYNE2, TMEM182, KRT80, NBPF15, HDAC1,
PPIG, MCM9, PPM1D, TTK, NANOGNB, TARS3, APOBEC3B, SLC30A1, CDKAL1, RPA3, TET1, C3orf49, GRIN2A, BRD7P3, CZIB, ZNF93, STK3, ODAPH, NAT8B, IGFL3, OR51S1, ACAA2, ADORA2A-AS1, ADH5, PLK4,
TMTC2, NAT10, KCNG3, TBC1D1, MCEE, CPT2, H4C8, POLH, PGGT1B, KLHL33, TTTY14, INIP, AXL, RIN2, NUS1, HSDL2, ZFP57
